# PMC3549674 F1

Organism: Homo sapiens
Source: Enrichr library PFOCR Pathways 2023
Set type: genes read from a pathway figure of a published paper
Resource: https://pfocr.wikipathways.org/

Genes (12):
- DEPTOR (DEP domain containing MTOR interacting protein)
- EGFR (epidermal growth factor receptor)
- GSK3B (glycogen synthase kinase 3 beta)
- IGF1R (insulin like growth factor 1 receptor)
- MLST8 (MTOR associated protein MLST8)
- MTOR (mechanistic target of rapamycin kinase)
- PTEN (phosphatase and tensin homolog)
- RHEB (Ras homolog, mTORC1 binding)
- RICTOR (RPTOR independent companion of MTOR complex 2)
- SRC (SRC proto-oncogene, non-receptor tyrosine kinase)
- TSC1 (TSC complex subunit 1)
- TSC2 (TSC complex subunit 2)

Study: PMC3549674
